Compounds and their targets, DrugCentral
Organism: Mycobacterium tuberculosis (strain ATCC 25618 / H37Rv)

ganciclovir: Purine nucleoside phosphorylase (punA; pKd 4.8; enzyme)
gatifloxacin: DNA gyrase subunit A (gyrA; pIC50 5.03; enzyme)
isoniazid: Dihydrofolate reductase (folA; pKi 9; enzyme)
isoniazid: Enoyl-[acyl-carrier-protein] reductase [NADH] (inhA; inhibitor; mechanism of action; pIC50 5.08; enzyme)
levofloxacin: DNA gyrase subunit A (gyrA; pIC50 4.28; enzyme)
mafenide: Beta-carbonic anhydrase 1 (mtcA1; pKi 5.06; enzyme)
mafenide: Carbonic anhydrase 2 (mtcA2; pKi 4.51; enzyme)
mafenide: Probable transmembrane carbonic anhydrase (Carbonate dehydratase) (Carbonic dehydratase); Transmembrane carbonic anhydrase (P96878; pKi 5.13; enzyme)
mercaptopurine: Purine nucleoside phosphorylase (punA; pKd 4.1; enzyme)
methazolamide: Beta-carbonic anhydrase 1 (mtcA1; pKi 6.11; enzyme)
methazolamide: Carbonic anhydrase 2 (mtcA2; pKi 6.18; enzyme)
methazolamide: Probable transmembrane carbonic anhydrase (Carbonate dehydratase) (Carbonic dehydratase); Transmembrane carbonic anhydrase (P96878; pKi 6.25; enzyme)
methotrexate: Dihydrofolate reductase (folA; pIC50 8.08; enzyme)
miconazole: Lanosterol 14-alpha demethylase (cyp51; pKd 6.7; enzyme)
miconazole: Mycocyclosin synthase (cyp121; pKd 7.14; enzyme)
moxifloxacin: DNA gyrase subunit A (gyrA; pIC50 5.04; enzyme)
nintedanib: Serine/threonine-protein kinase PknB (pknB; pKd 8.44; kinase)
norfloxacin: DNA gyrase subunit A (gyrA; pIC50 4.28; enzyme)
phenol: Beta-carbonic anhydrase 1 (mtcA1; pKi 4.19; enzyme)
phenol: Probable transmembrane carbonic anhydrase (Carbonate dehydratase) (Carbonic dehydratase); Transmembrane carbonic anhydrase (P96878; pKi 4.1; enzyme)
pyrazinamide: 3-oxoacyl-ACP synthase; Fatty acid synthase Fas; Probable fatty acid synthase Fas (Fatty acid synthetase) (fas; inhibitor; mechanism of action; enzyme)
rifabutin: DNA-directed RNA polymerase subunit beta (rpoB; pKi 8; enzyme)
rifampicin: Enoyl-[acyl-carrier-protein] reductase [NADH] (inhA; pIC50 7.52; enzyme)
ruxolitinib: Serine/threonine-protein kinase PknB (pknB; pKd 5.38; kinase)
sulfanilamide: Beta-carbonic anhydrase 1 (mtcA1; pKi 5.03; enzyme)
sulfanilamide: Carbonic anhydrase 2 (mtcA2; pKi 4.53; enzyme)
sulfanilamide: Probable transmembrane carbonic anhydrase (Carbonate dehydratase) (Carbonic dehydratase); Transmembrane carbonic anhydrase (P96878; pKi 5.2; enzyme)
sulpiride: Beta-carbonic anhydrase 1 (mtcA1; pKi 5.64; enzyme)
sulpiride: Carbonic anhydrase 2 (mtcA2; pKi 6.58; enzyme)
sultiame: Beta-carbonic anhydrase 1 (mtcA1; pKi 5.29; enzyme)
sultiame: Carbonic anhydrase 2 (mtcA2; pKi 6.18; enzyme)
sunitinib: Serine/threonine-protein kinase PknB (pknB; pKd 7.06; kinase)
thioctic acid: Bifunctional protein GlmU (glmU; pIC50 5.41; enzyme)
thiram: Bifunctional protein GlmU (glmU; pIC50 4.05; enzyme)
tofacitinib: Serine/threonine-protein kinase PknB (pknB; pKd 5.7; kinase)
topiramate: Beta-carbonic anhydrase 1 (mtcA1; pKi 6.21; enzyme)
topiramate: Carbonic anhydrase 2 (mtcA2; pKi 6.32; enzyme)
topiramate: Probable transmembrane carbonic anhydrase (Carbonate dehydratase) (Carbonic dehydratase); Transmembrane carbonic anhydrase (P96878; pKi 5.52; enzyme)
topotecan: UDP-galactopyranose mutase (glf; pAC50 5.16; enzyme)
triclosan: Enoyl-[acyl-carrier-protein] reductase [NADH] (inhA; pKi 6.7; enzyme)
